Organism: Schizosaccharomyces pombe
Source: PomBase single-locus phenotype annotations (part 2 of 2)

Genes whose perturbation gives this phenotype, continued:
- asc1: asc1-1-147 (partial_amino_acid_deletion, Not assayed or wild type, Co-immunoprecipitation experiment) PMID:31285271; asc1-148-391 (partial_amino_acid_deletion, Not assayed or wild type, Co-immunoprecipitation experiment) PMID:31285271; asc1delta (deletion, Co-immunoprecipitation experiment) PMID:31285271
- prp2: mis11-453 (amino_acid_mutation, Not assayed or wild type, reporter gene assay) PMID:10923022; prp2-2 (amino_acid_mutation, Not assayed or wild type, reporter gene assay) PMID:10923022; prp2deltaD2-P140 (partial_amino_acid_deletion, Not assayed or wild type, reporter gene assay) PMID:15548596; 2 more
- cut2: cut2-364 (partial_amino_acid_deletion, Not assayed or wild type, Other) PMID:9635190
- spt5: spt5-165-924 (partial_amino_acid_deletion, Not assayed or wild type, reporter gene assay) PMID:11893740; spt5-165-898 (partial_amino_acid_deletion, Not assayed or wild type, reporter gene assay) PMID:11893740; spt5-165-960 (partial_amino_acid_deletion, Not assayed or wild type, reporter gene assay) PMID:11893740
- rpn12: rpn12-K29A,Q76A (amino_acid_mutation, Not assayed or wild type, Other) PMID:22906049
- mug174: mug174delta (deletion, Co-immunoprecipitation experiment) PMID:42420319
- mpr1: mpr1-H221Q (amino_acid_mutation, Not assayed or wild type, Co-immunoprecipitation experiment) PMID:10749922; mpr1deltaN160 (partial_amino_acid_deletion, Not assayed or wild type, reporter gene assay) PMID:17559414
- spg1: spg1-T42A (amino_acid_mutation, Not assayed or wild type, reporter gene assay) PMID:9203579
- mis19: mis19-44-C (partial_amino_acid_deletion, Not assayed or wild type, Co-immunoprecipitation experiment) PMID:31371524
- txl1: txl1-PITH-domain (partial_amino_acid_deletion, Not assayed or wild type, Western blot assay) PMID:21091378
- pol1: pol1-deltaalpha1 (partial_amino_acid_deletion, Not assayed or wild type, Co-immunoprecipitation experiment) PMID:39094570; swi7-1 (amino_acid_mutation, Not assayed or wild type, Co-immunoprecipitation experiment) PMID:30759238; pol1-ts13 (partial_amino_acid_deletion, Not assayed or wild type, Western blot assay) PMID:11027257; 2 more
- sfr1: sfr1-4A (amino_acid_mutation, Not assayed or wild type, Co-immunoprecipitation experiment) PMID:32204793; sfr1-3A (amino_acid_mutation, Not assayed or wild type, Co-immunoprecipitation experiment) PMID:32204793; sfr1-7A (amino_acid_mutation, Not assayed or wild type, Other) PMID:39174851
- cds1: cds1+ (wild_type, Overexpression, Western blot assay) PMID:15643072
- hhp2: hhp2-K41N (amino_acid_mutation, Not assayed or wild type, Co-immunoprecipitation experiment) PMID:24327658
- dsk1: dsk1delta (deletion, Co-immunoprecipitation experiment) PMID:39789818
- hsp90 (Hsp90 chaperone): hsp90-G84C (amino_acid_mutation, Not assayed or wild type, reporter gene assay) PMID:32499408; hsp90-A4 (amino_acid_mutation, Not assayed or wild type, Chromatin immunoprecipitation experiment) PMID:29866182
- swi3: swi3-W95A (amino_acid_mutation, Not assayed or wild type, Western blot assay) PMID:20924116; swi3-W95R (amino_acid_mutation, Not assayed or wild type, Co-immunoprecipitation experiment) PMID:20967229; swi3-Y111C (amino_acid_mutation, Not assayed or wild type, Co-immunoprecipitation experiment) PMID:20967229; 4 more
- ufd1: ufd1-5 (amino_acid_mutation, Knockdown, Co-immunoprecipitation experiment) PMID:28821619; ufd1-7 (amino_acid_mutation, Knockdown, Co-immunoprecipitation experiment) PMID:28821619; ufd1-8 (amino_acid_mutation, Knockdown, Co-immunoprecipitation experiment) PMID:28821619
- apc14: apc14delta (deletion, Western blot assay) PMID:28366744
- sup35: sup35-I572A (amino_acid_mutation, Not assayed or wild type, Other) PMID:19417105; sup35-R646A (amino_acid_mutation, Not assayed or wild type, reporter gene assay) PMID:15099522; sup35-S571A (amino_acid_mutation, Not assayed or wild type, Other) PMID:19417105; 5 more
- rps2302 (40S ribosomal protein uS12): rps2302-R11D (amino_acid_mutation, Not assayed or wild type, Co-immunoprecipitation experiment) PMID:29083304; rps2302-N8D (amino_acid_mutation, Not assayed or wild type, Co-immunoprecipitation experiment) PMID:29083304; rps2302delta (deletion, Co-immunoprecipitation experiment) PMID:29083304; 3 more
- php4: php4-delta1-54 (partial_amino_acid_deletion, Not assayed or wild type, Other) PMID:19502236; php4-delta1-188 (partial_amino_acid_deletion, Not assayed or wild type, Other) PMID:19502236; php4-delta56-171 (partial_amino_acid_deletion, Not assayed or wild type, Co-immunoprecipitation experiment) PMID:38272226; 4 more
- grx4: grx4-C172S (amino_acid_mutation, Not assayed or wild type, microscopy) PMID:21531205
- mhf1: mhf1-L78R (amino_acid_mutation, Not assayed or wild type, Other) PMID:28977643
- pxl1: pxl1-AxxA4,6 (amino_acid_mutation, Not assayed or wild type, Western blot assay) PMID:35108037; pxl1-P18A+AxxA6 (amino_acid_mutation, Not assayed or wild type, Western blot assay) PMID:35108037; pxl1-AxxA1-6 (amino_acid_mutation, Not assayed or wild type, Western blot assay) PMID:35108037; 5 more
- csn2: csn2delta (deletion, western blot used in manual assertion) PMID:16252005
- SPOM_SPAC1071.09C: djc9-P33A (amino_acid_mutation, Not assayed or wild type, Co-immunoprecipitation experiment) PMID:39878217; djc9-H32Q (amino_acid_mutation, Not assayed or wild type, Co-immunoprecipitation experiment) PMID:39878217
- atf1: atf1-10D/E (amino_acid_mutation, Not assayed or wild type, Western blot assay) PMID:38289024
- cap1: cap1deltaP12 (partial_amino_acid_deletion, Not assayed or wild type, Western blot assay) PMID:26542710
- bqt4: bqt4-R48E (amino_acid_mutation, Not assayed or wild type, Other) PMID:30462301; bqt4-F46A (amino_acid_mutation, Not assayed or wild type, Other) PMID:30462301; bqt4-2-140,R8E (amino_acid_deletion_and_mutation, Not assayed or wild type, Co-immunoprecipitation experiment) PMID:30503780; 4 more
- rpt3: rpt3-1 (partial_amino_acid_deletion, Not assayed or wild type, Western blot assay) PMID:24710126
- pcf1: pcf1-PIPmut (amino_acid_mutation, Not assayed or wild type, Western blot assay) PMID:25313826
- sea3: sea3delta (deletion, Co-immunoprecipitation experiment) PMID:33534698
- nro1: nro1-K16D (amino_acid_mutation, Not assayed or wild type, Co-immunoprecipitation experiment) PMID:29083304; nro1-A12D (amino_acid_mutation, Not assayed or wild type, Co-immunoprecipitation experiment) PMID:29083304; nro1-A11D (amino_acid_mutation, Not assayed or wild type, Co-immunoprecipitation experiment) PMID:29083304; 1 more
- pdc2: pdc2-(DelC) (partial_amino_acid_deletion, Not assayed or wild type, Co-immunoprecipitation experiment) PMID:28031482
- hsp9: hsp9delta (deletion, Co-immunoprecipitation experiment) PMID:22182414
- ape2: ape2delta (deletion, Co-immunoprecipitation experiment) PMID:26365378
- sgo1: sgo1-L185A (other, Not assayed or wild type, microscopy) PMID:41786187
- pof8: pof8-F197E,V198E (amino_acid_mutation, Not assayed or wild type, Co-immunoprecipitation experiment) PMID:29422501; pof8-L7R (amino_acid_mutation, Not assayed or wild type, Co-immunoprecipitation experiment) PMID:33378677; pof8-I341E,I342E (amino_acid_mutation, Not assayed or wild type, Co-immunoprecipitation experiment) PMID:29422501; 1 more
- mre11: mre11-D25A (amino_acid_mutation, Not assayed or wild type, Western blot assay) PMID:12861005; mre11-N122S (amino_acid_mutation, Knockdown, Western blot assay) PMID:19211838; mre11-W248R (amino_acid_mutation, Not assayed or wild type, gel electrophoresis) PMID:22705791; 7 more
- cdc23 (MCM-associated protein Mcm10): cdc23-ND3 (partial_amino_acid_deletion, Not assayed or wild type, Western blot assay) PMID:14766746; cdc23-CD3 (partial_amino_acid_deletion, Not assayed or wild type, Western blot assay) PMID:14766746; cdc23-M36 (amino_acid_mutation, Not assayed or wild type, Co-immunoprecipitation experiment) PMID:30759238
- mcm5 (MCM DNA helicase complex subunit Mcm5): nda4-108 (amino_acid_mutation, Not assayed or wild type, Western blot assay) PMID:15194812
- apc15: apc15delta (deletion, Western blot assay) PMID:28366744
- mad1: mad1-1-600 (partial_amino_acid_deletion, Not assayed or wild type, microscopy) PMID:24477934; mad1delta (deletion, Co-immunoprecipitation experiment) PMID:28366743; mad1-1-526 (partial_amino_acid_deletion, Not assayed or wild type, microscopy) PMID:24477934
- vps5: vps5delta (deletion, Co-immunoprecipitation experiment) PMID:33788833
- mcs4: mcs4delta (deletion, Western blot assay) PMID:24255738; mcs4delta (deletion, Co-immunoprecipitation experiment) PMID:23389634
- stn1: stn1-1 (amino_acid_mutation, Not assayed or wild type, reporter gene assay) PMID:29774234; stn1-195 (amino_acid_mutation, Not assayed or wild type, reporter gene assay) PMID:29774234
- erh1: erh1-I11R,L13R (amino_acid_mutation, Not assayed or wild type, Co-immunoprecipitation experiment) PMID:31974447; erh1delta (deletion, Other) PMID:29424342
- pin1 (peptidyl-prolyl cis-trans isomerase Pin1): pin1+ (wild_type, Overexpression, Co-immunoprecipitation experiment) PMID:33410907
- mas5: mas5delta (deletion, Co-immunoprecipitation experiment) PMID:29866182
- bdf1 (Swr1 complex bromodomain subunit Bdf1): bdf1-delta(524-554) (partial_amino_acid_deletion, Not assayed or wild type, Other) PMID:39485795; bdf1-L543R (amino_acid_mutation, Not assayed or wild type, Other) PMID:39485795; bdf1-I536R (amino_acid_mutation, Not assayed or wild type, Other) PMID:39485795; 4 more
- mad3 (mitotic spindle checkpoint protein Mad3): mad3-KEN2-AAA (amino_acid_mutation, Not assayed or wild type, Co-immunoprecipitation experiment) PMID:28366743
- cdc2: cdc2-L7 (amino_acid_mutation, Not assayed or wild type, Western blot assay) PMID:2569363; cdc2-L7 (amino_acid_mutation, Not assayed or wild type, Western blot assay) PMID:3322810; cdc2-33 (amino_acid_mutation, Not assayed or wild type, Western blot assay) PMID:2569363; 1 more
- mug135: CCtet-tdk1 (fusion_or_chimera, Not assayed or wild type, Other) PMID:39485800; tdk1-HT3 (amino_acid_mutation, Not assayed or wild type, Other) PMID:39485795; tdk1-BIRm (amino_acid_mutation, Not assayed or wild type, Other) PMID:39485795
- alp7: alp7-LA6 (amino_acid_mutation, Not assayed or wild type, Western blot assay) PMID:25472718; alp7-5A-a (amino_acid_mutation, Not assayed or wild type, microscopy) PMID:24790093; alp7-delta369-429 (partial_amino_acid_deletion, Not assayed or wild type, Western blot assay) PMID:25472718
- amo1: amo1delta (deletion, Co-immunoprecipitation experiment) PMID:31883795
- mad2: mad2-S187D (amino_acid_mutation, Not assayed or wild type, Co-immunoprecipitation experiment) PMID:22281223; mad2-4A (amino_acid_mutation, Not assayed or wild type, Co-immunoprecipitation experiment) PMID:22281223; mad2-5A (amino_acid_mutation, Not assayed or wild type, Co-immunoprecipitation experiment) PMID:22281223
- nak1: nak1-554-652 (partial_amino_acid_deletion, Not assayed or wild type, reporter gene assay) PMID:15615784
- slp1: slp1(166-488) (partial_amino_acid_deletion, Not assayed or wild type, Co-immunoprecipitation experiment) PMID:15791259; slp1delta (deletion, Western blot assay) PMID:18331722
- cyr1: cyr1delta174-188 (partial_amino_acid_deletion, Not assayed or wild type, Other) PMID:15831585; cyr1-P180A (amino_acid_mutation, Not assayed or wild type, Other) PMID:15831585; cyr1delta181-195 (partial_amino_acid_deletion, Not assayed or wild type, Other) PMID:15831585; 1 more
- byr2: byr2-d7-S402A,S654A (amino_acid_deletion_and_mutation, Ectopic, Co-immunoprecipitation experiment) PMID:38913087; byr2-d7-S402A (amino_acid_deletion_and_mutation, Ectopic, Co-immunoprecipitation experiment) PMID:38913087; byr2-S87A,T94A,S402A,S566A,S650A (amino_acid_mutation, Ectopic, Co-immunoprecipitation experiment) PMID:38913087; 10 more
- pim1: pim1-46 (unknown, Not assayed or wild type, Western blot assay) PMID:8387358
- chp1: chp1delta (deletion, Co-immunoprecipitation experiment) PMID:22895252
- rad3: rad3-D2249E (amino_acid_mutation, Not assayed or wild type, Western blot assay) PMID:15155581; rad3delta (deletion, Co-immunoprecipitation experiment) PMID:22354040; rad3-136 (unknown, Not assayed or wild type, Co-immunoprecipitation experiment) PMID:15347659
- nse3: nse3-80-210 (partial_amino_acid_deletion, Not assayed or wild type, western blot used in manual assertion) PMID:21364888; nse3-V133A (amino_acid_mutation, Not assayed or wild type, reporter gene assay) PMID:21364888; nse3-Y264A,L265A (amino_acid_mutation, Not assayed or wild type, western blot used in manual assertion) PMID:21364888; 7 more
- mph1: mph1-kd (amino_acid_mutation, Not assayed or wild type, Co-immunoprecipitation experiment) PMID:22281223
- tea1 (cell end marker Tea1): tea1-372-700 (partial_amino_acid_deletion, Not assayed or wild type, reporter gene assay) PMID:15809031; tea1-5D (amino_acid_mutation, Not assayed or wild type, Western blot assay) PMID:26525038; tea1-5A (amino_acid_mutation, Not assayed or wild type, Western blot assay) PMID:26525038
- spb70: spb70-U12 (amino_acid_mutation, Not assayed or wild type, Western blot assay) PMID:15314153
- din1: din1-W204A (amino_acid_mutation, Not assayed or wild type, Other) PMID:19194460; din1-W159A (amino_acid_mutation, Not assayed or wild type, Other) PMID:19194460; din1-R164A (amino_acid_mutation, Not assayed or wild type, Other) PMID:19194460
- wis1: wis1-4RE (amino_acid_mutation, Not assayed or wild type, Other) PMID:12181336; wis1-DD (amino_acid_mutation, Overexpression, reporter gene assay) PMID:38289024; wis1-2RE (amino_acid_mutation, Not assayed or wild type, Other) PMID:12181336
- nup37: nup37delta282-304 (partial_amino_acid_deletion, Not assayed or wild type, Other) PMID:22955883
- clr4: clr4delta (deletion, Other) PMID:15607976; clr4delta (deletion, Co-immunoprecipitation experiment) PMID:21436456; clr4-3FA (amino_acid_mutation, Not assayed or wild type, gel electrophoresis) PMID:34010645
- mdn1: mdn1-ts26 (amino_acid_mutation, Not assayed or wild type, Western blot assay) PMID:27667686
- spt16: spt16-S83A,K86A (amino_acid_mutation, Not assayed or wild type, Other) PMID:18579787
- ppk32: ppk32-AA (amino_acid_mutation, Not assayed or wild type, Co-immunoprecipitation experiment) PMID:27191590
- cut23: cut23-P (amino_acid_mutation, Not assayed or wild type, reporter gene assay) PMID:11777938
- cdc18: cdc18delta107 (partial_amino_acid_deletion, Not assayed or wild type, Enzyme assay data) PMID:9177184; cdc18-1-345 (partial_amino_acid_deletion, Not assayed or wild type, Enzyme assay data) PMID:9177184; cdc18delta71 (partial_amino_acid_deletion, Not assayed or wild type, Enzyme assay data) PMID:9177184; 1 more
- tsn1: tsn1-K90A (amino_acid_mutation, Not assayed or wild type, Co-immunoprecipitation experiment) PMID:24382491
- taz1: taz1-R384E (amino_acid_mutation, Not assayed or wild type, reporter gene assay) PMID:21217703; taz1-L380R (amino_acid_mutation, Not assayed or wild type, reporter gene assay) PMID:21217703; taz1-R386E (amino_acid_mutation, Not assayed or wild type, reporter gene assay) PMID:21217703
- tor2 (TORC1 serine/threonine protein kinase Tor2): tor2-ts6 (amino_acid_mutation, Not assayed or wild type, cell growth assay) PMID:17261596
- atg13: atg13-T183R,L187R (amino_acid_mutation, Not assayed or wild type, Western blot assay) PMID:26030876
- plo1: plo1-DHK625AAA (amino_acid_mutation, Not assayed or wild type, Other) PMID:18057023; plo1-V533A (amino_acid_mutation, Not assayed or wild type, Other) PMID:12615979; plo1-F493L (amino_acid_mutation, Not assayed or wild type, Other) PMID:12615979; 5 more
- cnp3: cnp3-M574T (amino_acid_mutation, Not assayed or wild type, Co-immunoprecipitation experiment) PMID:31366733; cnp3-F541A (amino_acid_mutation, Not assayed or wild type, Co-immunoprecipitation experiment) PMID:31366733; cnp3-H624A (amino_acid_mutation, Not assayed or wild type, Co-immunoprecipitation experiment) PMID:31366733; 3 more
- hrk1: hrk1-pim (amino_acid_mutation, Not assayed or wild type, reporter gene assay) PMID:28343969
- lem2: lem2delta200-307 (partial_amino_acid_deletion, Not assayed or wild type, Co-immunoprecipitation experiment) PMID:29292846
- cdc24: cdc24(168-501) (partial_amino_acid_deletion, Not assayed or wild type, Western blot assay) PMID:9891039; cdc24-ts (amino_acid_mutation, Not assayed or wild type, Western blot assay) PMID:27729451
- tra1: tra1delta (deletion, Co-immunoprecipitation experiment) PMID:30573453
- iss1: iss1-deltaC38 (partial_amino_acid_deletion, Not assayed or wild type, Co-immunoprecipitation experiment) PMID:32101745
- rad50: rad50-C1G (amino_acid_mutation, Not assayed or wild type, reporter gene assay) PMID:30104346; rad50delta (deletion, Western blot assay) PMID:29851556; rad50-C2G (amino_acid_mutation, Not assayed or wild type, reporter gene assay) PMID:30104346
- mdb1: mdb1-(105-624) (partial_amino_acid_deletion, Not assayed or wild type, Other) PMID:26160178
- alp11: alp11-1-163 (partial_amino_acid_deletion, Not assayed or wild type, Western blot assay) PMID:10473641
- gpa2 (heterotrimeric G protein alpha-2 subunit Gpa2): gpa2-R176H (amino_acid_mutation, Not assayed or wild type, reporter gene assay) PMID:24297439; gpa2-R176H (amino_acid_mutation, Not assayed or wild type, reporter gene assay) PMID:20139237
- sin1: sin1-L357A,F361A (amino_acid_mutation, Not assayed or wild type, Co-immunoprecipitation experiment) PMID:28264193; sin1-F361A (amino_acid_mutation, Not assayed or wild type, Co-immunoprecipitation experiment) PMID:28264193; sin1-L357A (amino_acid_mutation, Not assayed or wild type, Co-immunoprecipitation experiment) PMID:28264193; 2 more
- shk2: pak2-KA (amino_acid_mutation, Not assayed or wild type, reporter gene assay) PMID:9660818
- atg8: atg8-P52A,R67A (amino_acid_mutation, Not assayed or wild type, Co-immunoprecipitation experiment) PMID:31941401; atg8-P52A,R67A (amino_acid_mutation, Not assayed or wild type, Other) PMID:34499173
- raf1: raf1-WD (partial_amino_acid_deletion, Not assayed or wild type, Co-immunoprecipitation experiment) PMID:24449894; raf1-R576H (amino_acid_mutation, Knockdown, Co-immunoprecipitation experiment) PMID:41501458
- rad24: rad24-E185V (amino_acid_mutation, Not assayed or wild type, Co-immunoprecipitation experiment) PMID:38269097
- dss1: rpn15-UBS-II (amino_acid_mutation, Not assayed or wild type, Co-immunoprecipitation experiment) PMID:25306921; rpn15-deltahelix (partial_amino_acid_deletion, Not assayed or wild type, Other) PMID:30355493; rpn15-deltahelix (partial_amino_acid_deletion, Not assayed or wild type, Western blot assay) PMID:30355493; 1 more
- ell1: ell1-1-465 (partial_amino_acid_deletion, Not assayed or wild type, Other) PMID:29043956
- sty1: sty1-deltaC-term (partial_amino_acid_deletion, Not assayed or wild type, Co-immunoprecipitation experiment) PMID:33410907
- wis4 (MAP kinase kinase kinase Wis4): wis4-1-1037 (partial_amino_acid_deletion, Not assayed or wild type, Other) PMID:23389634; wis4-1-500 (partial_amino_acid_deletion, Not assayed or wild type, Other) PMID:23389634; wis4-1-750 (partial_amino_acid_deletion, Not assayed or wild type, Other) PMID:23389634; 1 more
- mis16: mis16-Y41H (amino_acid_mutation, Not assayed or wild type, Co-immunoprecipitation experiment) PMID:29804820; mis16-53 (unknown, Not assayed or wild type, Epitope-tagged protein immunolocalization experiment data) PMID:34810257
- myo2: myo2deltaIQ1 (partial_amino_acid_deletion, Not assayed or wild type, Western blot assay) PMID:11942609
- pab1: pab1-1 (amino_acid_insertion, Not assayed or wild type, Western blot assay) PMID:27398807
- seb1: seb1-K121E (amino_acid_mutation, Not assayed or wild type, cell growth assay) PMID:28367989; seb1-S22D,K25E,K124E (amino_acid_mutation, Not assayed or wild type, cell growth assay) PMID:28367989; seb1-K124E (amino_acid_mutation, Not assayed or wild type, cell growth assay) PMID:28367989; 1 more
- atg101: atg101-F29R (amino_acid_mutation, Not assayed or wild type, Western blot assay) PMID:26030876; atg101-F29R,H30R (amino_acid_mutation, Not assayed or wild type, Western blot assay) PMID:26030876
- iss10: iss10delta (deletion, Western blot assay) PMID:23980030; iss10delta (deletion, Co-immunoprecipitation experiment) PMID:24713849

Further genes annotated to more specific terms (11):
- adf1 (cofilin)
- ani1 (FKBP-type peptidyl-prolyl cis-trans isomerase)
- cdc12 (cytokinetic formin Cdc12)
- fim1 (fimbrin)
- hrp3 (CHD family chromatin remodeller Hrp3)
- mts4 (proteasome regulatory particle base subunit RPN1)
- mud1 (UBA domain protein Mud1)
- mug105 (ubiquitin-fold modifier-specific protease)
- naa25 (NatB N-acetyltransferase complex regulatory subunit Naa25)
- pdp1 (PWWP domain protein Pdp1)
- tdh1 (glyceraldehyde-3-phosphate dehydrogenase Tdh1)

Phenotype: decreased protein-protein interaction
A molecular function phenotype in which the binding of one protein to another occurs to a lower extent than normal. The relevant proteins may include the one encoded by the mutated gene, or may both be encoded by different genes.
Identifier: FYPO:0001645
Synonyms: decreased protein binding; reduced protein-protein interaction
Parent terms: is a abnormal protein-protein interaction
Child terms with annotated genes: decreased actin filament binding (4); decreased protein-protein interaction during cellular response to salt stress (2); decreased protein-protein interaction during cellular response to hydrogen peroxide (2); decreased U1 snRNP binding (1); decreased U2 snRNP binding (1); decreased nucleosome binding (4); decreased proteasome core complex binding (1); decreased protein-protein interaction during cellular response to methyl methanesulfonate (1); decreased protein-protein interaction during cellular response to hydroxyurea (1); decreased protein-protein interaction during mitotic S phase (1); decreased extent and duration of protein-protein interaction (1); decreased mitotic checkpoint complex binding (1); decreased K48-linked polyubiquitin binding (2)
